ZNF804B (zinc finger protein 804B)
Homo sapiens, ChEA3 tissue library, upper GI

Content: genes co-expressed with the factor in samples of this tissue

Co-expressed genes (300):
MTCO3P19, RP13-565O16.2, UBL5P2, RP11-561N12.1, RP1-144C9.2, BNIP3P5, IQCB2P, INSYN2B, CNMD, AC007279.2, ZNF311, AMD1P1, NRADDP, CHEK2P2, RPL22P18, ZSCAN12P1, AC013429.4, MT1HL1, SNX19P1, RP11-556G22.1, VGLL2, TRPC6P1, OR8C1P, CTA-246H3.11, CH17-472G23.1,
ZBTB8OSP2, RP11-323I15.3, RP11-78H18.2, ANGPTL5, AC007204.3, MTCO1P19, NEUROD6, AC006987.4, SLC15A3, RAPSN, RPL17P26, RP11-28P17.3, CES5A, RP11-297L17.6, SLC4A10, CHRNA4, TPT1P12, CYP4A22, C1orf35, CTD-2623N2.3, RP11-841C19.1, DPRXP4, PRM3, RP11-462D18.2, DLL3,
RP11-44N17.2, RP11-501C14.7, FRG1DP, RPL35AP19, PTGDR2, CAVIN4, AQP4, RPS15AP12, C1orf53, RP11-329A14.1, ANKRD20A10P, PCDHA6, RP11-336N8.3, PGBDF, SAMD7, RPL23AP57, CSNK2B, OACYLP, RP11-465I4.3, ATP1B1P1, LRRTM4, RPSAP12, BLOC1S5-TXNDC5, RPL29P11, RASGEF1C,
RP11-638I2.10, C5orf34, GOLGA6L6, GPR158, CTD-2302E22.1, FGFBP2, GRIN3A, SGIP1, PKD1L1, AC009302.2, ASPRV1, NDUFA5P11, CTD-2576F9.1, ZC3HAV1L, TADA2A, RP13-140E4.1, IFITM10, CCDC144CP, ABC14-864958H18.2, TMX4, TGFB2, TIMELESS, RP11-295B17.6, ZIK1, TLX2,
QTMAN, ZMAT4, NEURL2, RPL7P59, ZNF16, RP1-152L7.8, ACOT4, ZNF628, STK32B, TCF15, FANCD2OS, IFFO1, METTL14, PTH2R, NBPF26, FZD7, SEMA3G, TAS2R14, TSTD2, RBBP4, RP11-389O22.4, CCSAP, FRRS1L, TNFSF11, TBX22,
AMIGO1, WDR7, DRD5, ANP32BP3, ZNF500, ACSM6, DLX2, EEF1A1P4, RPS2P32, H1-3, MYF6, GTF2H2C_2, PTPRO, GUSBP4, RPL37P15, GPR12, SPC25, APOBEC3H, ZSWIM6, ZNRF2P2, RP11-383G10.3, CYP4F62P, KCNH8, CNGB1, RBL1,
ATOH8, FIBP, SERPINE3, ELOVL2, KEAP1, NSRP1P1, CFAP61, UNC5D, CRISPLD2, PRTG, NPTXR, RP3-422G23.4, ZMAT3, RPEL1, U2AF1, FAM86C1P, CDH19, PTGES3L-AARSD1, TEX14, PLEKHG4, GSTT2, BAALC, ERVFRD-1, ANP32E, SNX25,
UNC5A, VEZF1, CCDC160, ERC1, AC074141.1, TUBBP8, PRP4K, RP11-113C12.4, FBLN7, NFKBIE, SSX7, FRG1GP, SRP54-AS1, TTYH1, TMEM196, LIPT2, BRD8, RP4-641G12.4, RDX, KDM5B, GOLGA8O, RNF24, HDDC2, OLIG1, SUPT5H,
SMARCA2, HIBCH, LPCAT2, KLHL4, RP11-475E11.9, MON2, BRWD3, EIF1B, PIGC, MCUR1, ERCC1, LSMEM1, CCNC, NPPA, TEDDM1, PHTF2, SKA3, MAP7D2, KCTD15, ROCK1, RTN4R, RCOR3, KLHL23, NOS1, ASCC3,
BRD3, SELENOV, AC010980.2, GNG5, FAM76B, IKBIP, FOXJ2, THAP8, RNF8, SPDYE16, BKGD, ESCO2, U2SURP, FBXL6, PGAP6, EBF2, GPR153, RIT2, AVIL, POLD3, IL1RAPL1, GFRA1, PCDH11X, SMIM21, HMGB1,
OLFM2, SHD, TBC1D25, RPL37AP1, PCDH10, ETV1, STAG3, ARID4A, RP3-468K18.7, PABPC1P3, CBX3, DNAJC6, ARMCX5, S100B, BMP6, TOR1AIP1, PREB, ZNF576, TRIB2, HMGN2P15, CBL, CHAC2, OR6K1P, GAS7, AOX2P,
GAL, CMTM5, ZNF195, RBM17, MTND4P16, C12orf76, BORCS7, MASP1, ARHGEF33, VNN2, ATXN10, CENPC, GPR83, COLGALT2, C17orf107, VRK2, SAMTOR, PER3, CTD-2568A17.1, CKAP2, UBAP1L, PPP2R5E, GSTO1, MPC2, EEF1GP5
